Organism: Caenorhabditis elegans
Source: WormEnrichr library GO Biological Process 2018
Set type: genes annotated to a Gene Ontology biological process

Genes (9):
C27F2.10, cdk-12, cdk-9, elof-1, pbrm-1, rpb-9, spt-16, spt-5, tceb-3

Gene list: transcription elongation from RNA polymerase II promoter (GO:0006368)
